GO term: amino acid kinase activity
Species: Gallus gallus
Database: Gene Ontology annotations
Description: Catalysis of the transfer of a phosphate group, usually from ATP, to an amino acid substrate.
Identifier: GO:0019202
Parent terms: is a kinase activity
Child terms with annotated genes: glutamate 5-kinase activity (1); hydroxylysine kinase activity (1)
Aspect: molecular function
Evidence codes: IBA biological aspect of ancestor

Genes annotated directly (1):
- PSMA4 (proteasome subunit alpha 4): enables, IBA

Further genes annotated to more specific terms (1):
ALDH18A1
